Organism: Mus musculus (genes given as human orthologs)
Source: Harmonizome dataset Allen Brain Atlas Adult Mouse Brain Tissue Gene Expression Profiles
Set type: tissue
Association: gene-tissue associations by differential expression of gene across tissues
Measurement: gene expression by in situ hybridization

High expression (1643):
STAG1, E2F1, RARS1, NOC2L, DCAF12L2, VPS53, SET, PPCDC, TRIM39, RBBP9, AGPAT5, FAM78A, MCMDC2, DDX39B, DDX49, CEACAM1, FAIM2, CIZ1, THAP2, ZDHHC20, POLR2C, FAM53A, ARL2BP, ZNF8, TNRC6A,
P3H4, ZSCAN10, WBP4, RPS7, UCKL1, PCDHB14, GSTP1, RBM6, CSNK1E, GPRASP3, KLK3, PDIA2, CIAO3, EIF3I, TMEM59L, CHD4, CBR1, TMEM219, RGS3, FBXO8, TRIML1, DHX57, CCDC178, IFITM3, OXNAD1,
DPYD, ABCC9, CWC15, TUBG2, CAMP, N4BP2L1, ANGEL2, TMEM248, BRD3, DDX55, KCNMB1, IGF2BP1, F3, TPPP3, PLEKHA8, FAM219B, ABCG2, CASTOR1, INSL5, EIF3A, TRIP4, ZNF672, NADSYN1, SETD1A, VMA22,
PCDHB2, CORO1C, RNF138, ENTPD6, VPS11, RPS15, TXNDC5, CD320, CTDSPL2, RHBDD2, NUP58, UNG, RESP18, VTI1B, ISCA1, LGALS2, SDHAF2, PECR, PRCC, B4GALT3, CSPG5, PRKG2, EPN2, NLRX1, SCP2D1,
TOR4A, MIER2, FASLG, ISG20, CLDN22, APPBP2, ZPR1, FASTKD5, CXCL13, JAG1, VPS37C, ASPDH, HACL1, MYO1F, LMAN2L, SORCS3, TOMM20, IFIT1B, PKHD1, EAF2, KCNIP1, VAT1, EIF3M, ATG10, TMEM220,
ZNF518A, TMEM121, AP4M1, DUSP19, CCNB1, RBM17, CMTM8, D2HGDH, CCDC181, FBXL4, TMEM208, ACP2, PCBD2, HCK, DEPP1, IFRD2, MTTP, AMACR, XXYLT1, ERLIN2, LSM10, MFSD6L, MPG, CDX1, TRIM50,
MATCAP2, TIMM50, NAB2, ARL8A, TMEM150B, SOFU1, TDRD3, PLA2G15, ACTL6B, ARL6, RALGPS2, RGS7, GGA2, POLR1G, DRC4, MYL12B, MBNL3, SLC26A8, ADAT2, MGARP, ANGPT1, EXOSC7, HORMAD1, DCAF17, LIME1,
PDZK1IP1, MRPS5, KCNV2, NATD1, ZNF354A, ADPRH, RBPMS, TMEM186, CASP7, TMPRSS11D, GDPGP1, DPF1, SYAP1, DNASE2, TMA16, RALGDS, ZFYVE1, AVP, HYAL1, CD3G, ACTL7B, RIPK3, RPS21, OR4B1, GTF2H1,
PPP1R26, PLSCR1, GK2, TNFRSF17, MLC1, CPN1, PAFAH1B2, DDX31, INTS9, TMEM161B, MATN1, SOCS2, KDF1, SMC4, DAPK2, TLR6, CFD, DNAAF11, PADI6, LRRC8D, MYCBP2, LRRC40, ERP29, RAX, HMOX2,
LIAS, TNK1, COMMD3-BMI1, ANO1, NDN, CLDN6, BCAT2, DMTF1, GBA1, MANSC1, ADCYAP1R1, ATG7, FAM162A, NIPSNAP3A, HNRNPD, ADISSP, TMEM176A, DAAM1, NEO1, FANK1, ZNF623, MDFI, SLAMF9, ANAPC5, IDO2,
LMCD1, UBE2T, STAT5B, CISD2, ITGAL, SLC25A32, DHRS7C, GAST, TMEM38B, FBXO2, IL17RD, CD96, SFTPC, MRPL24, TNFSF14, CRP, NECTIN2, C10orf88, TMED4, FCGR2A, RNPS1, PAH, TMEM106A, BET1, AAAS,
TMEM179B, MGAT1, EMCN, MAP10, TM9SF1, PTDSS2, DDI2, ZBTB24, KANSL1, MPO, FLOT2, SLC28A2, METTL21A, LTB4R, ATP1B1, NUPR1, KDM8, HAUS4, UBE2Q2, HTR3B, DDRGK1, SARDH, SMS, SLC4A1, FOXJ3,
LRRC45, GNL2, IGF2BP3, CSPG4, MARCO, RSU1, NCF4, PRMT6, CNOT6L, TRIM27, PHKA1, PAPSS1, FRG1, GPR85, LAIR1, MTMR10, BSPRY, ATP6V0A4, MAGED2, EMP3, ZC3H8, MCM4, COX7A2, CINP, MAGEB16,
ELK4, FBXO32, BIK, CCDC93, SNX11, PM20D1, REEP6, IRF1, CPA1, HEMGN, FAM228A, ENTR1, MAPKAPK5, CBX5, NDUFS3, EDARADD, HOOK2, PUM3, VWA1, NFX1, HAUS8, TOP3B, ALOX12B, CD8B, DCPH1,
TFAP2C, CUL4A, SLC26A6, USE1, LOX, PSMD4, LRRD1, PCCA, SERP1, FAM47A, SLC16A14, SLAMF7, MARVELD3, BTN1A1, TIMM10B, TRIM28, MEGF8, MEF2B, PAN3, KIF18A, BCS1L, CASP8, STIM1, GMDS, IL17B,
BIRC5, ARL10, XPC, RFC3, RPS26, C12orf56, PGR, HIRIP3, CETN3, PTPN23, NUCB2, GATA6, POLR3E, ALKBH3, ATPAF2, NXF1, GLOD5, ALDH1L2, HACL2, ACCS, DCXR, ZC2HC1B, HSF2, DERA, CRABP2,
OR56A4, GPR62, ETFDH, RFC4, PABPC4, DPEP1, PKP1, URB1, SCARA5, HGFAC, MAJIN, DNAI4, DUSP26, SLC19A2, CMSS1, EARS2, AFF4, ARG1, B3GALNT1, DNAJC11, SERPIND1, CCSER1, COMMD10, OR4K1, PHF23,
RNASE4, GGT1, HMG20B, RUSC1, STRIP1, NELFE, PLPP2, SLC5A2, TMEM116, UBXN2A, MED7, PSMB8, PFKL, PDZRN4, PLCD1, TXNDC11, SSR3, LIG1, DRAM1, PCYOX1, CHPT1, TASP1, STON1, C1orf198, SSH3,
GTF2A2, USB1, LSM2, CMTM3, NR3C1, SPATA16, ANKRD49, RBBP8, SMPD2, JAM2, EGFL7, LCK, MLANA, NAPRT, GOLGA5, LYRM2, RAB27B, IDNK, LRRC42, FBXW10, RBPMS2, MCPH1, SLC24A1, MKLN1, DCBLD1,
TCTA, TAPBPL, ABHD5, NFIL3, G3BP1, CYP1B1, CAV1, NFASC, BPGM, KMT2B, ARHGDIA, CDCP1, NEK5, CDK5, MARS1, LGALS9B, SLC47A1, AAR2, SFT2D2, ARHGAP35, PRR5, RCC1, FZD6, PRND, PARD6G,
PAFAH2, BPIFA1, CD247, PEBP4, PHC3, STK11IP, PACRGL, KIAA0930, NIT2, HSD3B1, RSRC1, BPIFA2, HSD3B2, ACSL1, CLN3, BBOX1, TNPO3, GALNT1, ARHGAP22, STON2, FZR1, MORN2, QPCT, PSAP, BAIAP2L2,
SLC38A7, GRAMD1A, FGG, TMEM179, SLC17A2, GCNT1, SPATA6, SSPN, NUDT1, GRAP2, BEGAIN, KMT5C, THNSL2, RNF170, ARPC1B, CDC73, GPR75, CELA1, ECSIT, ZFP42, RHPN1, MKNK1, PRKCSH, GBP4, MTIF2,
FCRL5, TRMT2A, RAB17, PSMG3, MAPKAP1, FEZF1, SLC67A2, WNT6, MIOX, HLA-DQA1, EDN3, ACTBL2, SECTM1, DENND3, LMAN1L, NCSTN, REC114, SPARC, LAMB2, VILL, UBL5, ZCCHC9, NTSR2, PUS7L, LAT,
DYRK1B, PJA1, JADE1, WNT1, VTN, APLF, PHOSPHO2, C19orf47, RETSAT, POLA1, PLEKHF1, PLSCR4, COL9A2, GPR37L1, DDHD1, OAS1, MRPS11, ERP44, EIF4A2, KLHL20, UQCRQ, EVL, BMP15, PELI2, ACTN2,
RNASE10, TAS1R2, PRKAG2, USP1, QRFP, UGT1A3, VWA2, RPS28, RAD51AP1, FAM89B, KIN, SESN2, TAF4, SBNO2, C8orf33, PWP1, OMG, SLC16A4, IMPG1, NR1D1, P2RX2, COL5A2, VAT1L, CEP41, ZNF263,
ERCC6L2, ENKD1, ADGRL2, RASIP1, RDH16, MEPCE, CYP2E1, CLRN3, NXNL1, PRKAR2B, RFX1, ADI1, GTF2A1L, ERN1, PPP4C, RIN2, SLC25A12, IFT27, UNC119, TICRR, CHD2, DAP3, TMEM144, C1orf35, RBM4,
UBE2I, ENOX1, CCDC182, ANAPC4, DUOXA1, RPAP2, CYP1A2, KAT8, SBSN, IL18BP, ARF6, RNF180, APOC4, GPS1, SLC38A11, ADRB2, ESRP1, RSPH4A, HMGCL, SCP2, FBXO21, NCK2, NDUFV3, P3H3, SMIM8,
ICAM4, ISLR, SSBP4, SLC30A2, RBP4, CYB561D2, AXL, GSTA3, CD79A, AEBP2, CARHSP1, SPON2, NRSN2, OLIG1, IL13RA1, TMED3, TOR2A, STMN4, POU2AF1, AKR1B10, SLC22A24, BUB1, FGL1, TRAPPC2, SPZ1,
CHIA, CLDN7, IL2RG, STYXL1, SPEF1, PLA2G2C, FARS2, DRC10, EPPIN-WFDC6, BEX3, MAPK8IP3, CCS, FBXO4, CDK5RAP3, TRMT11, PRSS33, CAV3, RBMX2, CRIP1, TRAPPC6B, NLE1, TMEM218, ZAN, CFAP418, TP53RK,
SNU13, TUB, COG2, SLC51A, CYP11A1, SLC6A6, POGLUT2, CDC20, GPR156, DAPP1, TAF6L, BCL2L10, ACADS, SULT1B1, EMC6, ZNG1A, SLC2A4, TRPT1, XRCC4, NUP42, AOX1, SASH3, MAGT1, PDIK1L, OXT,
CD5, RPL18A, ACHE, AARSD1, LZTS3, PEG10, PLBD1, DDIT4L, USP16, ALDH1L1, TENT5A, ADCYAP1, EIF4A3, PHTF2, HSD3B7, DENND10, MUC13, CMC2, LUC7L, NFATC1, CPT1B, TMEM205, RTN4RL1, CLDN10, SPINT1,
CCL2, NAT1, USP15, ACOXL, CFAP410, APOOL, ANKRD11, MASP2, TAPBP, ZNF627, LANCL1, MAIP1, ANKDD1B, FNBP4, CMTR1, MYPN, UBE2A, SLC25A24, CFAP68, KIF12, FBXL20, NSUN2, GNB1L, ESYT3, MRPL12,
SPECC1L, RIOX2, LRRN4CL, REPS1, NAGA, PIGF, SMG5, ZFP36, CLPB, EP300, CD226, STAMBPL1, FLT1, SLC61A1, CD209, SLC16A13, UCK2, TMEM209, FMO1, SKP1, MELTF, TRAFD1, TIPE1, PNPLA2, LYPD3,
MRPS23, GPN2, SERPINA1, PCSK1N, CAV2, FGD6, NT5DC2, MNS1, LYSET, TMEM125, MSX2, MZT2A, SSC5D, TEX28, PARM1, METTL18, METTL2A, ARHGAP36, SDCBP2, BAZ2A, CCN5, ZBTB11, VIL1, FAIM, GNMT,
PLA2G4B, PLEKHA3, LCOR, BMX, KIF11, ARHGDIG, LYZ, KBTBD12, ZSWIM9, FIBP, CAPN9, SMO, EBP, OMA1, TMTC1, TEX46, PCBD1, PODXL2, EYA4, HAT1, KPRP, RECQL5, MTM1, CENPQ, ADH7,
ZNF24, RPP21, KLHL5, NXPH3, LY9, MYL6B, BAMBI, SIX1, MMACHC, ISG15, ADHFE1, PIGB, AMHR2, DET1, SYCN, LAP3, RIOK1, GUF1, TCERG1L, PCF11, CTSA, ZBTB48, CAAP1, DLX1, SRMS,
EZH1, ACVR1C, FNDC3A, YIPF4, CCL19, RAB7B, PRPF3, ART4, TOR1AIP2, MINAR2, ALKBH5, PXK, BHLHA15, WDR31, NR5A1, HEATR6, SLC13A1, ABHD4, NPFFR2, NME8, RPS25, CYP8B1, CCN4, ALDH18A1, CLDN4,
FCHO2, CIDEB, FBXL8, DNAI1, ALDH9A1, ING4, ISL1, CDK20, GFI1, BCHE, FKBP3, CMTM7, ISYNA1, ZDHHC4, TUBAL3, TOR1A, CYP3A5, SLC1A4, MACROD1, MAPK12, DEGS2, C19orf25, CHAD, GPR84, FLYWCH1,
ITGB1, PRKN, C19orf53, MRPS18B, RCBTB2, MORN5, SFXN2, PITHD1, NUF2, CLBA1, HYCC2, C2, ESCO2, MRGPRX2, PEX3, RASSF1, ZNF446, FAM32A, TSLIG3C, SHQ1, HNRNPM, GPC6, CYBB, FADS1, SRBD1,
SLPI, SLX4, GPX8, PLA2G4A, BCCIP, DEPDC7, APOC2, SASS6, SERPING1, GLE1, KCNE4, SLC35A3, FBP1, CFAP298, UGT2B28, WBP1, PPIH, FMNL3, CARNS1, ILKAP, ADAMTS18, TMEM79, ZG16, LY86, SH3YL1,
CREB3L1, SNRPA1, FASTKD4, LMBR1L, PIK3IP1, RWDD2B, SPATS2, DHFR, AKAP3, HIP1, C11orf24, PARP9, SYT15, CCNB2, SLC35F6, GRHL1, OBSCN, G6PC1, TIMP1, LOC81691, MAPK6, GTF2F2, CPLX4, RPS24, GALR1,
AHCY, PSMG2, DVL1, EPCIP, ZSWIM3, CKMT2, LLGL2, SLC3A1, SARNP, OSTC, APC, CANX, HSD17B2, EIF3B, ENG, UFSP1, MAEL, TIMCC, SPMIP5, SLC29A3, CRIPTO, CHMP4C, PDIA5, CBX4, TSR3,
STX2, GFM2, NANS, LZIC, TBX19, NAA80, UBE2F, ABHD14B, GLMP, ME2, TPP1, PLEK, PGM2, SDS, GPATCH2, BMP4, LRRC58, NTMT1, MICU2, PKD1L1, CUL7, ECE1, PCSK1, HOOK3, PARVG,
PTS, TAF9, SNX20, BAIAP2L1, SFPQ, CMPK1, MED31, PRKAB1, SLC33A2, CXCL17, P4HA2, ANXA13, GPT, AIMP2, ADAT1, ARPC1A, BOK, CTSS, HPDL, ELF3, FABP5, HORMAD2, SEC16A, TOMM6, BMPR1B,
RPS13, CDHR2, GLYR1, PLXNB2, TSLP, ALOX12, EPB41L5, ZFYVE19, KRCC1, PLP2, MOB1A, MTARC1, FAM217B, SOST, RIOK2, CNPY4, PHF5A, TMUB1, UHRF1, RTKN2, HDC, PICALM, CYP26A1, HOXD10, MAP3K1,
TTC14, RAPGEF6, EEFSEC, GBP7, NUBP2, RXRB, CALML4, ARID3A, RPN1, RABGEF1, RUBCNL, PNMT, RPP25L, CD1D, COL16A1, APOA2, LDLR, RIIAD1, TRIM68, RITA1, GTF3A, PLD2, MFAP2, RRH, PPP6R2,
ARMC8, CIAO1, ENO4, ZNF518B, ANKS3, PCTP, RANBP10, POLE3, P2RY12, DNAJB12, KRT25, PLLP, PRR12, NOP56, ZDHHC13, PDE6A, S100A14, ASPN, TES, METAP1D, ADCY6, SUB1, MARVELD2, S100A9, SNRPB2,
LIN37, HABP4, SUGP2, STC1, TFB1M, ACSS3, SYCP2, VWA5A, CRTAP, FGL2, MYCBP, RHOJ, ATF3, CORO1A, RABL2A, DPM3, MTHFD2, RASEF, OTOR, EPM2AIP1, SHROOM1, ADGRG2, MLF1, RIMBP2, SAXO2,
RCN3, PAK3, MACIR, POLR2B, BCL2L14, OCSTAMP, GTF2H2, RHEBL1, MED27, NACC1, APBB1, LMTK3, NDUFA12, BTD, HSPG2, LMBRD1, RAB27A, TELO2, MRI1, TNFRSF11B, SMIM14, RGP1, AREG, MATN4, KRT34,
DND1, KCNC4, DRAM2, DCAF7, ABHD16A, RNF40, CCDC22, NFU1, OLFML1, CA8, MORC1, HLCS, UPK1B, HINFP, ARID4A, DFFA, KLC1, EXOSC3, RRP36, NSUN5, PDE4B, ASB9, METTL14, CNGA2, ITFG1,
RIN3, GET3, MLPH, C10orf71, RNF139, EPYC, HARS2, STAT1, LPO, LETMD1, TMEM176B, PGLYRP2, GJA3, CES4A, POMC, KASH5, ALKBH8, NR1H3, TNIP3, CARF, AP2S1, BCAN, CLDN8, RHBDL1, DNAJC24,
ZNF483, WDR72, SPINT2, THAP1, BAZ1B, DNAAF5, CFAP36, GCGR, MPZL3, CCDC106, DDX27, COL9A1, CDH3, PAGR1, YBX1, PLEKHF2, ASPHD2, PLA1A, ZC3H12D, ARHGAP17, SYNGR3, PFN4, TNFRSF12A, DPH6, RNF130,
RAB39A, C2orf76, PELI3, PRSS23, AADAC, EGLN2, H1-2, KRT14, NOTCH3, CRLF2, SDC4, MAP3K20, ERICH6, ZNF276, PRELID3B, TYK2, PPM1G, PTPN22, MYLK, ANKRD33, HES7, TOE1, TBC1D10A, CELA2A, TXNRD2,
WASHC1, MTPN, PIK3C2A, MMP9, RASGRF1, CMKLR2, KRAS, CDKAL1, SPAG1, SQSTM1, GNPAT, RIPPLY3, LMNA, CD5L, GRHL2, RNF121, NOC3L, SMTN, FOXC1, ZNF426, MOGAT2, HAO1, RNASEH2A, STAT3, PDE6D,
CEBPA, AQP7, SLC9A8, IL34, ZNF275, SLC15A1, TMBIM6, PELI1, AHNAK, PAPOLA, SLC18A1, MMP3, CNIH2, ARHGAP21, XDH, VKORC1, NANP, ATXN10, HDGF, HOXC11, IL17RB, RPS19, BTC, SRPX, ARR3,
ANXA1, ALG2, SNAI3, MKI67, MTF1, COQ8B, THOP1, EGFL6, AUP1, PPEF1, HNF4A, USP11, DRC3, TK1, AGER, UBE2V1, TFCP2, BRD1, ZFAND2A, RPL5, GP6, DNAJC16, MTERF4, FAHD1, ENOX2,
TRIR, TBCE, WIPF1, LUM, EMC9, ACSM3, SLC5A11, FXYD6, KCNMB3, FBLIM1, PCDHGA12, KERA, MATR3, CDK5R2, SYTL1, RPS16, TNFRSF21, DCTPP1, TMEM128, C16orf46, PSMD10, MMP1, MRC1, GCLC, KAZN,
PROKR2, JARID2, EXO5, SOX17, C1QTNF2, CLTA, LCMT1, FOLR2, GJB5, APOBEC4, OGFOD3, SCARB2, PSKH1, SPATA9, PANX3, NFYC, TRIB3, CCNB3, COLEC11, KLK7, STMN3, CASKIN2, BAX, ATG16L2, MTMR9,
WASHC4, EFCAB7, IFNAR1, TAF9B, BPIFB4, EHD2, SLC4A11, GPN3, CLCC1, CDK2, CD63, OSGEP, MYG1, ZFAND6, ETS2, GNGT2, BRD8, SVBP, DNAAF2, ERLIN1, TWSG1, GDF15, C5orf46, WDPCP, FGF8,
LENEP, L3MBTL1, ZXDC, SREBF2, SEZ6L, CMTM4, TGFB1I1, SPMAP2, KIFC1, UCP2, SHH, MANBA, TRPM1, SIRT3, POLR3C, SOX4, NAA30, RFC5, BFSP2, SLC7A11, GIN1, RNF213, TRDN, TMEM266, PLEKHG6,
SLITRK5, RAB13, CELSR3, ATP1A2, SIL1, C1orf174, GLIS1, TTLL3, CREB3L3, BID, THBS2, FXYD5, SLC6A18, MOSPD1, JMJD8, VPS13C, GAS1, KTI12, TBX2, POLE2, LRIT1, RLBP1, CCNE2, DEFB116, TMEM60,
GYS2, GFI1B, PRMT2IP, HERC1, ZKSCAN5, SLC6A20, ENAH, TRIM47, OR3A3, JPH2, FANCE, CDT1, GPR35, TMEM101, ARL5A, GPC3, STN1, TRMT6, ICOS, SLC7A6, SLC22A12, GTF2E2, MEOX2, APOA1, DAXX,
CDK15, RPUSD1, RUNDC1, SERPINB13, MBL2, SH3KBP1, LEFTY1, STAT5A, SFSWAP, CUEDC2, PLCZ1, TCEAL6, MAPK8IP2, ASCC2, SLC15A2, BANF1, POLD2, MTCL1, DLX3, DHRS11, ITGAX, VANGL2, RABEP2, LIPG, LZTFL1,
ISY1-RAB43, SLC33A1, PSEN2, CRTC3, EDN2, HEATR1, UGT3A1, AGRP, GTSF1, RBL1, CDC42EP1, ZNHIT2, MEGF6, SECISBP2, DHCR7, EXOC6, SYK, TMCO4, CYB5D2, SSH1, CALML5, MYL6, CTSB, NDUFAF1, SLC23A2,
FHAD1, FOXL1, TXNL4A, SNTG2, NTRK2, DOP1B, SCPEP1, KIF17, ARHGAP9, MYO1C, MACC1, SLC44A3, CYYR1, ZNF334, TOM1, SLC11A2, AUNIP, KCNH8, SLC25A35, PDC, RETREG1, SLC35E4, SLC25A30, TAF1A, MPZL2,
RBM47, THAP7, BSX, NHLH2, CARD11, GPX3, FSHB, BPIFB1, CACNA1D, CYB5D1, TGS1, YTHDF3, SLC30A5, MAPT, USP21, PTPRO, SNX3, REXO2

Set: superficial stratum of THyB-D
